abnormal skin morphology (part 2 of 2)
Mus musculus, Mouse Genome Informatics, Mammalian Phenotype annotations of single-gene genotypes

any structural anomaly of the membranous protective covering of the body

Identifier: MP:0002060
Synonyms: abnormal cutis morphology; abnormal skin anatomy
Parent terms: is a integument phenotype
Child terms with annotated genes: abnormal skin condition (243); abnormal skin cell number (9); abnormal epidermal layer morphology (284); abnormal dermal layer morphology (114); calcified skin (5); abnormal skin development (20); abnormal cutaneous elastic fiber morphology (7); abnormal cutaneous collagen fibril morphology (26); dyskeratosis (1); abnormal skin appearance (501); skin fibrosis (14); increased skin tumor incidence (47); abnormal epidermal-dermal junction morphology (12); abnormal skin coloration (250); abnormal skin vasculature morphology (9); abnormal skin sensory neuron innervation pattern (4); abnormal head skin morphology (46); skin atrophy (6)
Further genes annotated only to more specific terms: 939

Genes whose perturbation gives this phenotype, continued:
- Chrna2: Chrna2<em1(IMPC)Mbp>/Chrna2<em1(IMPC)Mbp>
- Atf6b (activating transcription factor 6 beta): Atf6b<tm1.1(KOMP)Vlcg>/Atf6b<+>
- Ryk: Ryk<em1(IMPC)Mbp>/Ryk<+>
- Abca5: Abca5<em1(IMPC)Ccpcz>/Abca5<em1(IMPC)Ccpcz>
- Msh3: Msh3<em1(IMPC)Mbp>/Msh3<em1(IMPC)Mbp>
- Tmem184b: Tmem184b<tm1.1(KOMP)Vlcg>/Tmem184b<tm1.1(KOMP)Vlcg>
- Lgi3: Lgi3<em1(IMPC)Mbp>/Lgi3<em1(IMPC)Mbp>
- Chrnd: Chrnd<em1(IMPC)Mbp>/Chrnd<+>
- Mrap: Mrap<em1(IMPC)Tcp>/Mrap<+>
- Eif2a: Eif2a<em1(IMPC)Mbp>/Eif2a<em1(IMPC)Mbp>
- Kif13a: Kif13a<em1(IMPC)Mbp>/Kif13a<em1(IMPC)Mbp>
- Ebf1: Ebf1<em1(IMPC)Mbp>/Ebf1<+>
- Serpinb9 (serine (or cysteine) peptidase inhibitor, clade B, member 9): Serpinb9<em1(IMPC)Ccpcz>/Serpinb9<em1(IMPC)Ccpcz>
- Rab2a: Rab2a<em2(IMPC)Tcp>/Rab2a<+>
- Cyp21a1: Cyp21a1<em1(IMPC)Tcp>/Cyp21a1<+>
- Dipk2b: Dipk2b<em1(IMPC)Mbp>/Dipk2b<em1(IMPC)Mbp>
- Tmem163 (transmembrane protein 163): Tmem163<em1(IMPC)Mbp>/Tmem163<em1(IMPC)Mbp>
- Chchd2: Chchd2<em1(IMPC)Mbp>/Chchd2<em1(IMPC)Mbp>
- Nsrp1: Nsrp1<em1(IMPC)Mbp>/Nsrp1<+>
- Cand1: Cand1<em1(IMPC)Mbp>/Cand1<+>
- Drg1: Drg1<em1(IMPC)Tcp>/Drg1<+>
- Eif2s1: Eif2s1<em1(IMPC)Mbp>/Eif2s1<+>
- Slitrk5: Slitrk5<em1(IMPC)Mbp>/Slitrk5<em1(IMPC)Mbp>
- Far2: Far2<tm2b(KOMP)Wtsi>/Far2<tm2b(KOMP)Wtsi> PMID:30372477
- Apbb2: Apbb2<tm1.1(KOMP)Vlcg>/Apbb2<+>
- B2m: B2m<tm1b(EUCOMM)Wtsi>/B2m<+>
- Clock: Clock<em1(IMPC)Ccpcz>/Clock<em1(IMPC)Ccpcz>
- Bbip1: Bbip1<em1(IMPC)Ccpcz>/Bbip1<+>
- Naa10: Naa10<em1(IMPC)Mbp>/Naa10<em1(IMPC)Mbp>; Naa10<em1(IMPC)Mbp>/Y
- Apcdd1: Apcdd1<em1(IMPC)Mbp>/Apcdd1<em1(IMPC)Mbp>
- Pck2: Pck2<em1(IMPC)Tcp>/Pck2<em1(IMPC)Tcp>
- Cst6: Cst6<ichq>/Cst6<+> PMID:9212754; Cst6<em1(IMPC)Ccpcz>/Cst6<+>
- Bloc1s6: Bloc1s6<em1(IMPC)Mbp>/Bloc1s6<em1(IMPC)Mbp>
- Ptprz1: Ptprz1<em1(IMPC)Ccpcz>/Ptprz1<em1(IMPC)Ccpcz>
- Xpo5: Xpo5<em1(IMPC)Mbp>/Xpo5<+>
- Luc7l: Luc7l<em1(IMPC)Mbp>/Luc7l<em1(IMPC)Mbp>
- Nnmt (nicotinamide N-methyltransferase): Nnmt<em1(IMPC)Mbp>/Nnmt<em1(IMPC)Mbp>
- Pramel1: Pramel1<em1(IMPC)Tcp>/Pramel1<em1(IMPC)Tcp>
- Irak4: Irak4<em1(IMPC)Ccpcz>/Irak4<em1(IMPC)Ccpcz>
- Slc49a4: Slc49a4<em1(IMPC)Mbp>/Slc49a4<em1(IMPC)Mbp>
- Lrrc56: Lrrc56<em1(IMPC)Tcp>/Lrrc56<em1(IMPC)Tcp>
- Chsy3: Chsy3<em2(IMPC)Mbp>/Chsy3<em2(IMPC)Mbp>
- Cib4: Cib4<em1(IMPC)Mbp>/Cib4<em1(IMPC)Mbp>
- Sult1a1: Sult1a1<em1(IMPC)Ccpcz>/Sult1a1<em1(IMPC)Ccpcz>
- Cdca7l: Cdca7l<em1(IMPC)Mbp>/Cdca7l<em1(IMPC)Mbp>
- Plppr5: Plppr5<em1(IMPC)Ccpcz>/Plppr5<em1(IMPC)Ccpcz>
- Btg1: Btg1<em1(IMPC)Mbp>/Btg1<em1(IMPC)Mbp>
- C1qtnf1: C1qtnf1<em1(IMPC)Mbp>/C1qtnf1<em1(IMPC)Mbp>
- Slc17a9: Slc17a9<tm1.1(KOMP)Vlcg>/Slc17a9<tm1.1(KOMP)Vlcg>
- Mmp2: Mmp2<em1(IMPC)Mbp>/Mmp2<em1(IMPC)Mbp>
- Spred1: Spred1<em1(IMPC)Ccpcz>/Spred1<em1(IMPC)Ccpcz>
- Klhdc2: Klhdc2<tm1b(EUCOMM)Hmgu>/Klhdc2<+>
- Carmil3: Carmil3<em1(IMPC)Mbp>/Carmil3<em1(IMPC)Mbp>
- Fkbp4: Fkbp4<em1(IMPC)Mbp>/Fkbp4<em1(IMPC)Mbp>
- Evc2 (EvC ciliary complex subunit 2): Evc2<em1(IMPC)Mbp>/Evc2<em1(IMPC)Mbp>
- Nans: Nans<em1(IMPC)Tcp>/Nans<+>
- Entr1: Entr1<em1(IMPC)Mbp>/Entr1<em1(IMPC)Mbp>
- Mlkl: Mlkl<em1(IMPC)Ccpcz>/Mlkl<em1(IMPC)Ccpcz>
- Galnt13: Galnt13<em1(IMPC)Mbp>/Galnt13<em1(IMPC)Mbp>
- Prg4: Prg4<em1(IMPC)Ccpcz>/Prg4<em1(IMPC)Ccpcz>
- Osbp: Osbp<em1(IMPC)Tcp>/Osbp<+>
- Casp14: Casp14<em1(IMPC)Ccpcz>/Casp14<em1(IMPC)Ccpcz>
- Kcnn4: Kcnn4<em1(IMPC)Ccpcz>/Kcnn4<em1(IMPC)Ccpcz>
- Pllp: Pllp<tm1(KOMP)Vlcg>/Pllp<tm1(KOMP)Vlcg>
- Hk3 (hexokinase 3): Hk3<em1(IMPC)Tcp>/Hk3<em1(IMPC)Tcp>
- Pdk2: Pdk2<em1(IMPC)Mbp>/Pdk2<em1(IMPC)Mbp>
- Dhx8: Dhx8<em1(IMPC)Mbp>/Dhx8<+>
- Slc27a3: Slc27a3<em1(IMPC)Tcp>/Slc27a3<em1(IMPC)Tcp>
- Tmem121b: Tmem121b<em1(IMPC)Tcp>/Tmem121b<em1(IMPC)Tcp>
- Pign: Pign<em1(IMPC)Mbp>/Pign<+>
- Brca2: Brca2<tm1Cbl>/Brca2<tm1Cbl> PMID:9398843
- Castor1: Castor1<tm1.1(KOMP)Vlcg>/Castor1<tm1.1(KOMP)Vlcg>
- Gabrg2: Gabrg2<em1(IMPC)Mbp>/Gabrg2<+>
- Fbxw20: Fbxw20<em1(IMPC)Ccpcz>/Fbxw20<em1(IMPC)Ccpcz>
- Drgx: Drgx<em1(IMPC)Mbp>/Drgx<+>
- Celsr1: Celsr1<em1(IMPC)Mbp>/Celsr1<+>
- Gsr: Gsr<em1(IMPC)Mbp>/Gsr<em1(IMPC)Mbp>
- Ifit3: Ifit3<em1(IMPC)Tcp>/Ifit3<em1(IMPC)Tcp>
- Eef1d (eukaryotic translation elongation factor 1 delta): Eef1d<em1(IMPC)Mbp>/Eef1d<+>
- Dnajb7: Dnajb7<tm1.1(KOMP)Vlcg>/Dnajb7<tm1.1(KOMP)Vlcg>
- Efcc1: Efcc1<em1(IMPC)Tcp>/Efcc1<em1(IMPC)Tcp>
- Klk11: Klk11<em1(IMPC)Ccpcz>/Klk11<em1(IMPC)Ccpcz>
- pf: pf/pf
- Flt3: Flt3<em1(IMPC)Ccpcz>/Flt3<em1(IMPC)Ccpcz>
- Fbxo25: Fbxo25<em1(IMPC)Ccpcz>/Fbxo25<em1(IMPC)Ccpcz>
- Phka1: Phka1<em1(IMPC)Tcp>/Y
- Sphk1 (sphingosine kinase 1): Sphk1<em1(IMPC)Mbp>/Sphk1<em1(IMPC)Mbp>
- Tyro3: Tyro3<em1(IMPC)Ccpcz>/Tyro3<em1(IMPC)Ccpcz>
- Fgfr1op2 (FGFR1 oncogene partner 2): Fgfr1op2<em1(IMPC)Mbp>/Fgfr1op2<+>
- Metrn: Metrn<em1(IMPC)Mbp>/Metrn<em1(IMPC)Mbp>
- Nexmif: Nexmif<em1(IMPC)Tcp>/Nexmif<+>
- Trim16: Trim16<em1(IMPC)Tcp>/Trim16<em1(IMPC)Tcp>
- Chordc1: Chordc1<em1(IMPC)Mbp>/Chordc1<+>
- Wrn: Wrn<em1(IMPC)Ccpcz>/Wrn<em1(IMPC)Ccpcz>
- Mllt6: Mllt6<em1(IMPC)Tcp>/Mllt6<em1(IMPC)Tcp>
- Bst2: Bst2<em1(IMPC)Mbp>/Bst2<em1(IMPC)Mbp>
- Mpz: Mpz<em1(IMPC)Tcp>/Mpz<em1(IMPC)Tcp>
- Twist1: Twist1<em1(IMPC)Rbrc>/Twist1<+>
- Fam81a: Fam81a<em1(IMPC)Ccpcz>/Fam81a<em1(IMPC)Ccpcz>
- Endov: Endov<em1(IMPC)Mbp>/Endov<em1(IMPC)Mbp>
- Alkal2: Alkal2<em1(IMPC)J>/Alkal2<+>
- Prss55: Prss55<em1(IMPC)Ccpcz>/Prss55<em1(IMPC)Ccpcz>
- Nfe2l2: Nfe2l2<em1(IMPC)Ccpcz>/Nfe2l2<em1(IMPC)Ccpcz>
- Adrb2: Adrb2<em1(IMPC)Mbp>/Adrb2<em1(IMPC)Mbp>
- Runx2: Runx2<tm1Mjo>/Runx2<+> PMID:18262513
- Fah: Fah<em1(IMPC)Mbp>/Fah<+>
- Gsdma3: Gsdma3<Ae>/Gsdma3<+> PMID:22155111
- Mllt10: Mllt10<em1(IMPC)Mbp>/Mllt10<+>
- Gna15: Gna15<em1(IMPC)Mbp>/Gna15<em1(IMPC)Mbp>
- Ltbp4: Ltbp4<Gt(U3Cre)1Vmel>/Ltbp4<Gt(U3Cre)1Vmel> PMID:25713297; Ltbp4<Gt(E301B04)Wrst>/Ltbp4<Gt(E301B04)Wrst> PMID:25713297
- Cdc7: Cdc7<tm1.1(KOMP)Vlcg>/Cdc7<+>
- Fam185a: Fam185a<em1(IMPC)Ccpcz>/Fam185a<em1(IMPC)Ccpcz>
- Tbc1d20: Tbc1d20<em1(IMPC)Mbp>/Tbc1d20<+>
- Lrig1: Lrig1<tm1Ita>/Lrig1<tm1Ita> PMID:12067728
- Pdik1l: Pdik1l<em1(IMPC)Mbp>/Pdik1l<em1(IMPC)Mbp>
- Crx: Crx<em1(IMPC)Ccpcz>/Crx<em1(IMPC)Ccpcz>
- Ebf2 (early B cell factor 2): Ebf2<em1(IMPC)Mbp>/Ebf2<+>
- Fam53a (family with sequence similarity 53, member A): Fam53a<em1(IMPC)Ccpcz>/Fam53a<em1(IMPC)Ccpcz>
- Krt72: Krt72<em1(IMPC)Ccpcz>/Krt72<em1(IMPC)Ccpcz>
- Adgrl4: Adgrl4<em1(IMPC)Mbp>/Adgrl4<em1(IMPC)Mbp>
- Atg7: Atg7<em1(IMPC)Ccpcz>/Atg7<+>
- Cyp7a1: Cyp7a1<tm1Rus>/Cyp7a1<tm1Rus> PMID:8663429
- Pabpc5: Pabpc5<em1(IMPC)Mbp>/Pabpc5<em1(IMPC)Mbp>; Pabpc5<em1(IMPC)Mbp>/Y
- Rbm10: Rbm10<em1(IMPC)Mbp>/Y
- Cluh: Cluh<em1(IMPC)Ccpcz>/Cluh<+>
- Mpv17: Mpv17/Mpv17 PMID:18818194
- Inpp5j: Inpp5j<em1(IMPC)Mbp>/Inpp5j<em1(IMPC)Mbp>
- Ncf1: Ncf1<em1(IMPC)Mbp>/Ncf1<em1(IMPC)Mbp>
- Alg6 (ALG6 alpha-1,3-glucosyltransferase): Alg6<em1(IMPC)Tcp>/Alg6<+>
- Slc10a1: Slc10a1<em1(IMPC)Mbp>/Slc10a1<em1(IMPC)Mbp>
- Tmem74: Tmem74<em1(IMPC)Tcp>/Tmem74<em1(IMPC)Tcp>
- Rpe: Rpe<em1(IMPC)Mbp>/Rpe<+>
- Meak7: Meak7<em3(IMPC)Tcp>/Meak7<em3(IMPC)Tcp>
- Rnf168: Rnf168<tm2b(EUCOMM)Hmgu>/Rnf168<tm2b(EUCOMM)Hmgu>
- Kif16b: Kif16b<em1(IMPC)Ccpcz>/Kif16b<em1(IMPC)Ccpcz>
- Trappc1: Trappc1<em1(IMPC)Mbp>/Trappc1<+>
- Bloc1s4: Bloc1s4<em1(IMPC)Mbp>/Bloc1s4<em1(IMPC)Mbp>
- Larp1: Larp1<em1(IMPC)Mbp>/Larp1<+>
- Dnmbp: Dnmbp<em1(IMPC)Mbp>/Dnmbp<em1(IMPC)Mbp>
- Tiparp: Tiparp<tm1b(EUCOMM)Wtsi>/Tiparp<+>
- Timp4: Timp4<em1(IMPC)Mbp>/Timp4<em1(IMPC)Mbp>
- Fgfr2: Fgfr2<tm3Dsn>/Fgfr2<tm3Dsn> PMID:11180951; Fgfr2<tm3Ewj>/Fgfr2<+> PMID:22585574
- Ywhaz: Ywhaz<tm1b(EUCOMM)Hmgu>/Ywhaz<+>
- Cog5: Cog5<em1(IMPC)Ccpcz>/Cog5<+>
- Sack1h: Fam83h<em2(IMPC)Ccpcz>/Fam83h<+>
- Ilrun: Ilrun<em1(IMPC)Tcp>/Ilrun<em1(IMPC)Tcp>
- Plekha5: Plekha5<em1(IMPC)Tcp>/Plekha5<em1(IMPC)Tcp>
- Slc30a2: Slc30a2<em1(IMPC)Tcp>/Slc30a2<+>
- Cep85l: Cep85l<em1(IMPC)Mbp>/Cep85l<em1(IMPC)Mbp>
- Adk: Adk<em1(IMPC)Ccpcz>/Adk<+>
- Mapkapk3: Mapkapk3<em1(IMPC)Ccpcz>/Mapkapk3<em1(IMPC)Ccpcz>
- B4galt5: B4galt5<em1(IMPC)Tcp>/B4galt5<+>
- Ddx6 (DEAD-box helicase 6): Ddx6<em1(IMPC)Mbp>/Ddx6<+>
- Trak2: Trak2<em1(IMPC)Mbp>/Trak2<em1(IMPC)Mbp>
- Cacna2d2: Cacna2d2<em1(IMPC)Mbp>/Cacna2d2<+>
- Rad54l2: Rad54l2<em1(IMPC)Tcp>/Rad54l2<+>
- pk: pk/pk
- Ssr1: Ssr1<em1(IMPC)Mbp>/Ssr1<+>
- Bmp6: Bmp6<em1(IMPC)Ccpcz>/Bmp6<em1(IMPC)Ccpcz>
- Pum1: Pum1<em1(IMPC)Mbp>/Pum1<em1(IMPC)Mbp>
- Arl16: Arl16<em1(IMPC)Ccpcz>/Arl16<em1(IMPC)Ccpcz>
- Kdm3a: Kdm3a<em1(IMPC)Mbp>/Kdm3a<em1(IMPC)Mbp>
- Fbn2: Fbn2<em1(IMPC)Rbrc>/Fbn2<em1(IMPC)Rbrc>
- Ankrd48: Ankrd48<em1(IMPC)Tcp>/Ankrd48<em1(IMPC)Tcp>
- Phtf1: Phtf1<tm1b(KOMP)Wtsi>/Phtf1<tm1b(KOMP)Wtsi>
- Kdm3b: Kdm3b<em1(IMPC)Tcp>/Kdm3b<+>
- Pdcd6ip: Pdcd6ip<em1(IMPC)Mbp>/Pdcd6ip<em1(IMPC)Mbp>
- Ppl: Ppl<tm1b(KOMP)Wtsi>/Ppl<tm1b(KOMP)Wtsi>
- Ing4: Ing4<em1(IMPC)Tcp>/Ing4<em1(IMPC)Tcp>
- Slc38a7: Slc38a7<em1(IMPC)Ccpcz>/Slc38a7<em1(IMPC)Ccpcz>
- Rnf5: Rnf5<tm1.1(KOMP)Vlcg>/Rnf5<+>; Rnf5<tm1.1(KOMP)Vlcg>/Rnf5<tm1.1(KOMP)Vlcg>
- Cpq: Cpq<em1(IMPC)Tcp>/Cpq<em1(IMPC)Tcp>
- Aff4 (AF4/FMR2 family, member 4): Aff4<em1(IMPC)Mbp>/Aff4<+>
- 2610008E11Rik: 2610008E11Rik<em1(IMPC)Mbp>/2610008E11Rik<em1(IMPC)Mbp>
- Or1e32: Or1e32<em1(IMPC)Mbp>/Or1e32<em1(IMPC)Mbp>
- Katnal1: Katnal1<em1(IMPC)Tcp>/Katnal1<em1(IMPC)Tcp>
- Fubp1: Fubp1<em1(IMPC)Mbp>/Fubp1<+>
- Zfp451: Zfp451<tm1b(EUCOMM)Hmgu>/Zfp451<tm1b(EUCOMM)Hmgu>
- Cxcr4: Cxcr4<em1(IMPC)Mbp>/Cxcr4<+>
- Tmsb4x (thymosin, beta 4, X chromosome): Tmsb4x<em1(IMPC)Mbp>/Tmsb4x<em1(IMPC)Mbp>
- Nudt19: Nudt19<tm1.1(KOMP)Vlcg>/Nudt19<tm1.1(KOMP)Vlcg>
- Pbk: Pbk<tm1Zgdo>/Pbk<tm1Zgdo> PMID:21715333
- Fgf14: Fgf14<em1(IMPC)Ccpcz>/Fgf14<em1(IMPC)Ccpcz>
- Apobec1: Apobec1<em1(IMPC)Ccpcz>/Apobec1<em1(IMPC)Ccpcz>
- Rttn: Rttn<em1(IMPC)Tcp>/Rttn<+>
- Xdh: Xdh<em1(IMPC)Mbp>/Xdh<+>
- Gp2: Gp2<em1(IMPC)Mbp>/Gp2<em1(IMPC)Mbp>
- Pof1b: Pof1b<em1(IMPC)Mbp>/Pof1b<em1(IMPC)Mbp>
- Gpsm1: Gpsm1<tm2b(KOMP)Wtsi>/Gpsm1<tm2b(KOMP)Wtsi>
- Fa2h: Fa2h<em1(IMPC)Mbp>/Fa2h<em1(IMPC)Mbp>
- Sowaha (sosondowah ankyrin repeat domain family member A): Sowaha<em1(IMPC)Mbp>/Sowaha<em1(IMPC)Mbp>
- Fbn1: Fbn1<Tsk>/Fbn1<+> PMID:7359004; Fbn1<Tsk>/Fbn1<+> PMID:6847727; Fbn1<tm3.2Lysa>/Fbn1<tm3.2Lysa> PMID:22242013; 1 more
- Krt10: Krt10<tm1Tmm>/Krt10<tm1Tmm> PMID:8603923; Krt10<tm1Tmm>/Krt10<+> PMID:8603923
- Klk15: Klk15<em1(IMPC)Ccpcz>/Klk15<em1(IMPC)Ccpcz>
- Phrf1: Phrf1<em1(IMPC)Tcp>/Phrf1<em1(IMPC)Tcp>
- Eppin (epididymal peptidase inhibitor): Eppin<em1(IMPC)Mbp>/Eppin<em1(IMPC)Mbp>
- Shisal1 (shisa like 1): Shisal1<em1(IMPC)Ccpcz>/Shisal1<em1(IMPC)Ccpcz>
- Edc3: Edc3<em1(IMPC)Tcp>/Edc3<+>
- Amelx: Amelx<em1(IMPC)Ccpcz>/Y
- Cd5: Cd5<tm1.1(KOMP)Mbp>/Cd5<tm1.1(KOMP)Mbp>
- Rnase13 (ribonuclease, RNase A family, 13 (non-active)): Rnase13<em1(IMPC)Mbp>/Rnase13<em1(IMPC)Mbp>
- Gpd1: Gpd1<em1(IMPC)Mbp>/Gpd1<em1(IMPC)Mbp>
- Erlin1: Erlin1<em1(IMPC)Tcp>/Erlin1<em1(IMPC)Tcp>
- Cstdc3: Cstdc3<em1(IMPC)Tcp>/Cstdc3<em1(IMPC)Tcp>
- Eda: Eda<Ta-6J>/Y PMID:14506134
- Tagln2: Tagln2<em1(IMPC)Tcp>/Tagln2<em1(IMPC)Tcp>
- Nt5c3: Nt5c3<em1(IMPC)Tcp>/Nt5c3<em1(IMPC)Tcp>
- Aadacl4: Aadacl4<em1(IMPC)Ccpcz>/Aadacl4<em1(IMPC)Ccpcz>
- Lgr6: Lgr6<em1(IMPC)Ccpcz>/Lgr6<em1(IMPC)Ccpcz>
- Csnk2a2: Csnk2a2<em1(IMPC)Mbp>/Csnk2a2<em1(IMPC)Mbp>
- Gnptab: Gnptab<em1(IMPC)Mbp>/Gnptab<+>
- Gars1: Gars1<em1(IMPC)Tcp>/Gars1<+>
- Top2a: Top2a<em2(IMPC)Tcp>/Top2a<+>
- Prdm8: Prdm8<em1(IMPC)Wtsi>/Prdm8<+>
- Arih2: Arih2<tm1.1(KOMP)Vlcg>/Arih2<+>
- Gpcpd1: Gpcpd1<em1(IMPC)Tcp>/Gpcpd1<+>
- Sacs: Sacs<em1(IMPC)Tcp>/Sacs<+>
- Cd248: Cd248<tm1.1(KOMP)Vlcg>/Cd248<tm1.1(KOMP)Vlcg>
- Prdm5: Prdm5<em1(IMPC)Tcp>/Prdm5<em1(IMPC)Tcp>
- Tedc1 (tubulin epsilon and delta complex 1): Tedc1<em1(IMPC)Tcp>/Tedc1<+>
- Abo: Abo<tm1.1(KOMP)Vlcg>/Abo<tm1.1(KOMP)Vlcg>
- Ifngr1: Ifngr1<em1(IMPC)Mbp>/Ifngr1<em1(IMPC)Mbp>
- Kcna5: Kcna5<em1(IMPC)Mbp>/Kcna5<em1(IMPC)Mbp>
- Gpr65 (G-protein coupled receptor 65): Gpr65<tm1b(KOMP)Wtsi>/Gpr65<tm1b(KOMP)Wtsi>
- Bex3 (brain expressed X-linked 3): Bex3<em1(IMPC)Mbp>/Y; Bex3<em1(IMPC)Mbp>/Bex3<em1(IMPC)Mbp>
- Slc9b1: Slc9b1<em1(IMPC)Mbp>/Slc9b1<em1(IMPC)Mbp>
- Kcnh8: Kcnh8<em1(IMPC)Mbp>/Kcnh8<em1(IMPC)Mbp>
- Pla2g4e: Pla2g4e<em1Murm>/Pla2g4e<em1Murm> PMID:35478358
- Usp29: Usp29<em1(IMPC)Tcp>/Usp29<em1(IMPC)Tcp>
- Ctps1: Ctps1<em1(IMPC)Tcp>/Ctps1<+>
- Meis3: Meis3<tm1b(EUCOMM)Hmgu>/Meis3<tm1b(EUCOMM)Hmgu>
- Sall3: Sall3<tm1.1(KOMP)Mbp>/Sall3<+>
- Gls2: Gls2<em1(IMPC)Tcp>/Gls2<em1(IMPC)Tcp>
- Mogat2 (monoacylglycerol O-acyltransferase 2): Mogat2<em1(IMPC)Mbp>/Mogat2<em1(IMPC)Mbp>
- Col3a1: Col3a1<Tsk2>/Col3a1<+> PMID:25330296
- Arih1: Arih1<em1(IMPC)Tcp>/Arih1<+>
- Iglon5: Iglon5<em1(IMPC)Mbp>/Iglon5<em1(IMPC)Mbp>
- Smg6: Smg6<em1(IMPC)Mbp>/Smg6<+>
- E2f2: E2f2<tm1Zubi>/E2f2<tm1Zubi> PMID:11754817
- Hpdl: Hpdl<em1(IMPC)Mbp>/Hpdl<+>
- Thop1: Thop1<em1(IMPC)Mbp>/Thop1<em1(IMPC)Mbp>
- Kprp: Kprp<tm1Msug>/Kprp<+> PMID:30905808; Kprp<tm1Msug>/Kprp<tm1Msug> PMID:30905808
- Lrig3: Lrig3<em1(IMPC)Ccpcz>/Lrig3<em1(IMPC)Ccpcz>
- Xk: Xk<tm1b(KOMP)Mbp>/Xk<tm1b(KOMP)Mbp>
- Cpne7: Cpne7<em1(IMPC)Mbp>/Cpne7<em1(IMPC)Mbp>
- Plcb1: Plcb1<em1(IMPC)Mbp>/Plcb1<+>
- Fgf20: Fgf20<em1(IMPC)Ccpcz>/Fgf20<em1(IMPC)Ccpcz>
- Prss35: Prss35<em1(IMPC)Ccpcz>/Prss35<em1(IMPC)Ccpcz>
- Pds5a: Pds5a<tm1.1Alos>/Pds5a<tm1.1Alos> PMID:24141881
- Pcnp: Pcnp<em1(IMPC)Mbp>/Pcnp<+>
- Ak7: Ak7<em1(IMPC)Ccpcz>/Ak7<+>
- Tbx1: Tbx1<em1(IMPC)Mbp>/Tbx1<+>
- Pgap6: Pgap6<em1(IMPC)Mbp>/Pgap6<+>
- Lrrtm1 (leucine rich repeat transmembrane neuronal 1): Lrrtm1<em1(IMPC)Mbp>/Lrrtm1<em1(IMPC)Mbp>
- Chuk (conserved helix-loop-helix ubiquitous kinase): Chuk<tm1Mka>/Chuk<tm1Mka> PMID:10195896
- Pnpla1: Pnpla1<tm1.1Fpwr>/Pnpla1<tm1.1Fpwr> PMID:27751867
- Casp2: Casp2<em1(IMPC)Mbp>/Casp2<em1(IMPC)Mbp>
- Btbd8 (BTB domain containing 8): Btbd8<em1(IMPC)Ccpcz>/Btbd8<em1(IMPC)Ccpcz>
- Prss54: Prss54<em1(IMPC)Ccpcz>/Prss54<em1(IMPC)Ccpcz>
- Trim58: Trim58<em1(IMPC)Mbp>/Trim58<em1(IMPC)Mbp>
- Mpzl3: Mpzl3<rc>/Mpzl3<rc> PMID:15482472; Mpzl3<ruf>/Mpzl3<ruf>
- Tle4: Tle4<em1(IMPC)Mbp>/Tle4<em1(IMPC)Mbp>
- Lamp3: Lamp3<em1(IMPC)Tcp>/Lamp3<em1(IMPC)Tcp>
- Chd6: Chd6<em1(IMPC)Mbp>/Chd6<em1(IMPC)Mbp>
- Atp1a1: Atp1a1<em1(IMPC)Ccpcz>/Atp1a1<+>
- Mplkip: Mplkip<tm1.1(KOMP)Vlcg>/Mplkip<tm1.1(KOMP)Vlcg>
- Clrn1: Clrn1<tm1.1(KOMP)Vlcg>/Clrn1<tm1.1(KOMP)Vlcg>
- Srr: Srr<em1(IMPC)Mbp>/Srr<em1(IMPC)Mbp>
- Vrk3: Vrk3<em1(IMPC)Mbp>/Vrk3<em1(IMPC)Mbp>
- Niban1: Niban1<em1(IMPC)Ccpcz>/Niban1<em1(IMPC)Ccpcz>
- Ciao2b: Ciao2b<em1(IMPC)Ccpcz>/Ciao2b<+>
- Cnr2: Cnr2<em1(IMPC)Mbp>/Cnr2<em1(IMPC)Mbp>
- Scfd1: Scfd1<em1(IMPC)Tcp>/Scfd1<+>
- Aspg: Aspg<em1(IMPC)Tcp>/Aspg<em1(IMPC)Tcp>
- Csmd3: Csmd3<em1(IMPC)Mbp>/Csmd3<em1(IMPC)Mbp>
- Tnni2: Tnni2<tm1.1(KOMP)Vlcg>/Tnni2<+>
- Nuggc (nuclear GTPase, germinal center associated): Nuggc<em1(IMPC)Ccpcz>/Nuggc<em1(IMPC)Ccpcz>
- Rnf43 (ring finger protein 43): Rnf43<em1(IMPC)Tcp>/Rnf43<em1(IMPC)Tcp>
- Xkr7: Xkr7<em1(IMPC)Tcp>/Xkr7<em1(IMPC)Tcp>
- Cebpe: Cebpe<tm1Kgx>/Cebpe<tm1Kgx> PMID:9371821
- Larp6 (La ribonucleoprotein 6, translational regulator): Larp6<em1(IMPC)Tcp>/Larp6<em1(IMPC)Tcp>
- Zc2hc1a: Zc2hc1a<em1(IMPC)Ccpcz>/Zc2hc1a<em1(IMPC)Ccpcz>
- Fam135a: Fam135a<em1(IMPC)Tcp>/Fam135a<em1(IMPC)Tcp>
- Hif1an: Hif1an<em1(IMPC)Mbp>/Hif1an<em1(IMPC)Mbp>
- Creb3l2: Creb3l2<em1(IMPC)Ccpcz>/Creb3l2<+>
- Cpvl: Cpvl<em1(IMPC)Tcp>/Cpvl<em1(IMPC)Tcp>
- Pdlim7: Pdlim7<em1(IMPC)Mbp>/Pdlim7<em1(IMPC)Mbp>
- Rnase1: Rnase1<em5(IMPC)Tcp>/Rnase1<em5(IMPC)Tcp>
- Hr: Hr<hr>/Hr<hr>; Hr<rhsl>/Hr<rhsl> PMID:15955095; Hr<tm1Cct>/Hr<tm1Cct> PMID:15280217; 3 more
- Dact2: Dact2<tm1b(EUCOMM)Wtsi>/Dact2<tm1b(EUCOMM)Wtsi>
- Rab39b: Rab39b<em1(IMPC)Tcp>/Y
- G2e3: G2e3<em1(IMPC)Tcp>/G2e3<em1(IMPC)Tcp>
- Aif1l: Aif1l<tm1b(EUCOMM)Wtsi>/Aif1l<tm1b(EUCOMM)Wtsi>
- Chd5: Chd5<em1(IMPC)Mbp>/Chd5<em1(IMPC)Mbp>
- Cnr1: Cnr1<tm1.1(KOMP)Vlcg>/Cnr1<+>
- Marchf2: Marchf2<em1(IMPC)Mbp>/Marchf2<em1(IMPC)Mbp>
- Cndp2: Cndp2<em1(IMPC)Mbp>/Cndp2<em1(IMPC)Mbp>
- Ifi205: Ifi205<em1(IMPC)Tcp>/Ifi205<em1(IMPC)Tcp>
- Phactr1: Phactr1<em1(IMPC)Mbp>/Phactr1<em1(IMPC)Mbp>
